microRNA set: PKNOX1
Species: Homo sapiens
Database: miEAA, NPInter mature

microRNAs (2):
- hsa-miR-607
- hsa-miR-500a-3p
